Disease: myofibrillar myopathy 10
Species: Xenopus laevis
Database: Alliance of Genome Resources disease annotations
Description: A myofibrillar myopathy characterized by onset of muscle pain, cramping, and exercise fatigue in the first or second decades of life that has material basis in homozygous or compound heterozygous mutation in the SVIL gene on chromosome 10p11.23.
Identifier: DOID:0112108
Synonyms: MFM10; SVIL-RELATED CONDITION
Parent terms: is a autosomal recessive disease; is a myofibrillar myopathy
Evidence codes: IEA electronic annotation

Associated genes (2):
- svil.S (supervillin S homeolog): implicated via orthology, IEA based on SVIL (Hsa)
- svil.L (supervillin L homeolog): implicated via orthology, IEA based on SVIL (Hsa)
